Cell type: Naive T cell, Peripheral blood
Species: Homo sapiens
Database: CellMarker 2.0
Cell Ontology: CL:0000898
Papers: In situ activation of helper T cells in the lung. Infection and immunity 2001 (PMID 11447152) | Accumulation of effector memory CD8+ T cells in nasal polyps. American journal of rhinology & allergy 2013 (PMID 24119592) | dropClust: efficient clustering of ultra-large scRNA-seq data. Nucleic acids research 2018 (PMID 29361178)
Tissue: Peripheral blood
Condition: normal

Marker genes (7):
- CCR7 (C-C motif chemokine receptor 7): single-cell sequencing (PMID 29361178)
- CD27 (CD27 molecule): experiment (PMID 24119592); single-cell sequencing (PMID 29361178)
- CD4 (CD4 molecule): experiment (PMID 24119592)
- CD45RA: experiment (PMID 11447152, 24119592)
- CD8A (CD8 subunit alpha): reported as CD8; experiment (PMID 24119592); single-cell sequencing (PMID 29361178)
- CD8B (CD8 subunit beta): single-cell sequencing (PMID 29361178)
- SELL (selectin L): reported as CD62L; experiment (PMID 24119592)
